Organism: Caenorhabditis elegans
Source: Alliance of Genome Resources disease annotations
Evidence codes: IEA electronic annotation

Associated genes (11):
- hsp-60 (Chaperonin homolog Hsp-60, mitochondrial;Heat shock protein 60): marker via orthology, IEA based on HSPD1 (Hsa)
- smf-2 (NRAMP-like transporter smf-2): implicated via orthology, IEA based on SLC11A1 (Hsa)
- smf-3 (NRAMP-like transporter smf-3): implicated via orthology, IEA based on SLC11A1 (Hsa)
- W01C8.5 (DM13 domain-containing protein): marker via orthology, IEA based on THBD (Hsa)
- sulp-2 (STAS domain-containing protein): implicated via orthology, IEA based on SLC26A2 (Hsa)
- ptpn-22 (Protein-tyrosine-phosphatase): implicated via orthology, IEA based on PTPN22 (Hsa)
- sulp-4 (STAS domain-containing protein): implicated via orthology, IEA based on SLC26A2 (Hsa)
- sulp-3 (Sulfate permease family protein 3): implicated via orthology, IEA based on SLC26A2 (Hsa)
- smf-1 (NRAMP-like transporter smf-1): implicated via orthology, IEA based on SLC11A1 (Hsa)
- mif-1 (L-dopachrome isomerase): implicated via orthology, IEA based on MIF (Hsa)
- sulp-5 (STAS domain-containing protein): implicated via orthology, IEA based on SLC26A2 (Hsa)

Disease: systemic juvenile rheumatoid arthritis
A rheumatoid arthritis that involves an autoimmune disease onset in children under 16 which attacks the healthy cells and tissue of located in joint.
Identifier: DOID:676
Synonyms: juvenile arthritis; JUVENILE ARTHRITIS DUE TO DEFECT IN LACC1; Juvenile-Onset Still's Disease; Juvenile Onset Still Disease; juvenile rheumatoid arthritis; Still's disease
Parent terms: is a rheumatoid arthritis
